Noise – S415 iModulon
Bacillus subtilis 168, iModulonDB, dataset nicolas

Function: Noisy independent transcript S415
Category: Uncharacterized
Method: independent component analysis of an RNA expression compendium
Expression variance explained: 0.06%

Member genes:
- S144 (new_490527_490638_c): independent transcript
- S415 (new_1233399_1233524): independent transcript
